# SUGT1

Organism: Homo sapiens
Source: miEAA, NPInter precursor

microRNAs (2):
- hsa-mir-107
- hsa-mir-6838
